dominant optic atrophy plus syndrome
Drosophila melanogaster, Alliance of Genome Resources disease annotations

A syndrome characterized by visual loss and sensorineural hearing loss with onset in childhood and associated with other symptoms including; progressive external ophthalmoplegia, muscle cramps, hyperreflexia, and ataxia that has material basis in heterozygous mutation in the OPA1 gene on chromosome 3q29.

Identifier: DOID:0111340
Synonyms: AUTOSOMAL DOMINANT OPTIC ATROPHY PLUS SYNDROME; DOA+; OPA1-RELATED OPTIC ATROPHY WITH OR WITHOUT EXTRAOCULAR FEATURES; optic atrophy 1 and deafness; optic atrophy plus syndrome; optic atrophy with or without deafness, ophthalmoplegia, myopathy, ataxia, and neuropathy
Parent terms: is a autosomal dominant disease; is a sensorineural hearing loss; is a syndrome; is a Hereditary Optic Atrophies
Evidence codes: IEA electronic annotation

Associated genes (1):
- Opa1 (Optic atrophy 1): implicated via orthology, IEA based on MGM1 (Sce), OPA1 (Hsa); IEA based on OPA1 (Hsa)
